Gene signatures from one study
Organism: Homo sapiens
Source: MSigDB 2026.2.Hs, chemical and genetic perturbations
Publication: Plasari G et al., PMID 19752192
Datasets: GSE15871

Transforming growth factor beta (TGF-beta) and platelet-derived growth factor A (PDGFAlpha) play a central role in tissue morphogenesis and repair, but their interplay remain poorly understood. The nuclear factor I C (NFI-C) transcription factor has been implicated in TGF-beta signaling, extracellular matrix deposition, and skin appendage pathologies, but a potential role in skin morphogenesis or healing had not been assessed. To evaluate this possibility, we performed a global gene expression analysis in NFI-C(-/-) and wild-type embryonic primary murine fibroblasts. This indicated that NFI-C acts mostly to repress gene expression in response to TGF-beta1. Misregulated genes were prominently overrepresented by regulators of connective tissue inflammation and repair. In vivo skin healing revealed a faster inflammatory stage and wound closure in NFI-C(-/-) mice. Expression of PDGFA and PDGF-receptor alpha were increased in wounds of NFI-C(-/-) mice, explaining the early recruitment of macrophages and fibroblasts. Differentiation of fibroblasts to contractile myofibroblasts was also elevated, providing a rationale for faster wound closure. Taken together with the role of TGF-beta in myofibroblast differentiation, our results imply a central role of NFI-C in the interplay of the two signaling pathways and in regulation of the progression of tissue regeneration.

PLASARI_NFIC_TARGETS_BASAL_DN
Genes down-regulated in MEF cells (embryonic fibroblast) upon knockout of NFIC. Source: Table 4S: KO vs WT basal condition: Fold Change < 0. Study organism: Mus musculus.
23 genes: LSS, PIK3AP1, VWA5A, CCL2, EPHB2, STARD4, SERPINB6, UCHL3, MEOX1, RBP1, INSIG1, EBF3, ENPEP, EPHA3, SLIT2, AHR, IGFBP6, FLI1, MFAP4, IFI16, CCN3, PDGFRA, RPL39L

PLASARI_NFIC_TARGETS_BASAL_UP
Genes up-regulated in MEF cells (embryonic fibroblast) upon knockout of NFIC. Source: Table 4S: KO vs WT basal condition: Fold Change > 0. Study organism: Mus musculus.
30 genes: ACOT1, CACNA1G, CHODL, CLCA3P, CLU, COL2A1, FOXA1, GNA14, GZMH, H4C8, KCNA5, KCNMB4, MPPED2, NNAT, NRN1, PARM1, PAX1, PERP, PLSCR1, PPP1R3C, RGS4, RGS5, SEMA4F, SHROOM3, SNCA, TEX15, THSD4, TINAGL1, TNFRSF11B, WNT5B

PLASARI_TGFB1_SIGNALING_VIA_NFIC_10HR_DN
Genes down-regulated after 10 h of TGFB1 stimulation in MEF cells (embryonic fibroblast) with NFIC knockout vs wild type MEFs. Source: Table 4S: KO vs WT after 10h of TGFB1 treatment: Fold Change < 0. Study organism: Mus musculus.
32 genes: ACAN, AHR, ALDH1A3, C16orf54, CA6, CCN5, CELF2, DOCK2, FAM111A, FLI1, FOXG1, HEY1, INSIG1, LSS, LYL1, MAFB, MCF2L, MFAP4, NNMT, NR4A2, OTULINL, PDGFRA, PHIP, PTPN18, RAB3IL1, RBP1, RPL39L, SCD, SLC37A2, STC2, UQCC6, VWA5A

PLASARI_TGFB1_SIGNALING_VIA_NFIC_10HR_UP
Genes up-regulated after 10 h of TGFB1 stimulation in MEF cells (embryonic fibroblast) with NFIC knockout vs wild type MEFs. Source: Table 4S: KO vs WT after 10h of TGFB1 treatment: Fold Change > 0. Study organism: Mus musculus.
58 genes: ADGRG6, AIF1L, ANO1, ARC, C1S, CD38, CELSR3, CHODL, CLCA3P, COL2A1, CPXM1, CSF1, CYP2J2, ENPP5, EPHA4, EPHA7, F3, FAS, FGF7, GJB4, GPM6B, GVINP1, IFI44, IL18RAP, IL1RAP, IRAG1, ITGA1, KDM5A, MPZL2, MYH11, NFIB, NNAT, NREP, NRN1, OLR1, ORAI2, PARM1, PAX1, PCSK5, PDK4, PERP, PIERCE1, PLEKHH2, PLSCR1, RGS4, RGS5, RICTOR, SEMA3C, SERPINA3, SLMAP, SPARCL1, STEAP2, STK26, TBX3, TMTC4, UNC5C, VCAM1, XRN1

PLASARI_TGFB1_SIGNALING_VIA_NFIC_1HR_DN
Genes down-regulated after 1 h of TGFB1 stimulation in MEF cells (embryonic fibroblast) with NFIC knockout vs wild type MEFs. Source: Table 4S: KO vs WT after 1h of TGFB1 treatment: Fold Change > 0. Study organism: Mus musculus.
110 genes: CAMK2D, KDM5A, CACNA1H, ATRX, CREBBP, HMGA2, ZNF428, PIK3R1, RICTOR, RBFOX2, CYP39A1, NET1, HNRNPL, MSI2, ANGPT4, AKAP9, SPTBN1, CTSF, PAX1, PTK7, DDX6, COL2A1, FGFR2, MYBL1, CD14, MALAT1, RESF1, THOC2, SELENBP1, PPP1R3C, LOXL2, LUZP1, MARF1, PLEKHG1, ENDOD1, SNCG, SLC12A2, MPPED2, TSPAN5, TINAGL1, RGS17, DPYSL4, FAT4, RGS5, ZCCHC24, NRN1, TUBB2B, NFIB, RCOR3, ARGLU1, IFI44, TPM1, GPC3, ANKRD11, CBL, SMIM48, CPD, HSD17B11, TMTC4, SNAPC3, CUL5, SOX2, RC3H2, PCSK5, PARM1, IGF2, FOXA1, WNT5A, INO80D, SESN3, ST3GAL5, CHODL, PFN1, CDKN1C, GPC6, NNAT, PTH1R, CENPE, COL3A1, PC, MAP3K2, CAP1, MAP1B, NFIA, RORA, TPR, MEG8, SLC27A3, ATP1B1, AGO2, PERP, H4C8, COX6B2, CDO1, SEMA3B, GRPR, RGS4, GOLGA4, NPR3, ATXN2, CLCA3P, SRPK2, ATP9A, PEG3, SLC14A1, SNX18, TNPO2, MYH11, IGF2R, GNB1

PLASARI_TGFB1_SIGNALING_VIA_NFIC_1HR_UP
Genes up-regulated after 1 h of TGFB1 stimulation in MEF cells (embryonic fibroblast) with NFIC knockout vs wild type MEFs. Source: Table 4S: KO vs WT after 1h of TGFB1 treatment: Fold Change > 0. Study organism: Mus musculus.
34 genes: EVI2A, RPL39L, DSE, RAB39B, IL2RG, FLI1, NR4A2, GSDME, INSIG1, FLT1, AHR, CYP51A1, PDGFRA, CCN3, ZFHX3, MFAP4, KCNN4, IFITM3, CA6, PDP1, MEOX1, TENT5C, OXCT1, RBP1, CALCRL, KCNAB1, EPHB2, CCR5, FOXG1, VWA5A, IDI1, TATDN2, SOAT1, ENPEP

PLASARI_TGFB1_TARGETS_10HR_DN
Genes down-regulated in MEF cells (embryonic fibroblast) upon stimulation with TGFB1 for 10 h. Source: Table 3S: 10h TGFB1 treated vs untreated: Fold change < 0. Study organism: Mus musculus.
254 genes: THBD, FMNL2, CPA6, BUB1, FBXL7, SBK1, EPHX1, DTL, ZFAND1, EIF2AK2, TRIM2, GSTM1, TMT1A, ACADM, SYT11, RTL3, ZWILCH, SIX1, DCLK1, CLIP4, PRIM1, BNIP3L, EVI2A, RND3, WDR19, PER3, LGR4, MRC1, LAMA4, DDIT4L, PTPRD, PLCB1, SLC14A1, HOXC10, USP18, ABLIM1, PLSCR1, ADHFE1, SH3BP5, AQP1, CDC42EP2, PRSS35, EYA1, PALMD, DZIP1, STMN2, ADM, MTERF2, SLC12A2, LMO7, LRRN3, VCAM1, UNC5C, SLC40A1, CTNNAL1, CCL2, OASL2P, G6PD, PTX3, TRIM21, EPHA7, MMP16, FOXC1, STMN1, GAS1, ITGB3BP, RFC4, FGFR2, RSPO3, IGFBP5, TGFBR3, PPP1R3C, SIM2, LUM, RNASEL, IGF1, DBP, PCDH7, CELF2, PIK3R1, RCBTB2, SERHL2, AMPD3, PWWP3B, CAND2, SESN3, VEGFD, ELOVL6, IFIT3, EBF3, FOXP2, MASTL, PIK3R3, FGF7, MRGPRF, IL6ST, RFC3, TMEM53, FIGNL1, DAB2, CPAP, TK1, GLRX, RASGRP3, PDGFRA, PLEKHH2, ADGRG2, MARCKS, LPAR4, GAMT, LRRCC1, NMI, NUF2, IL1RN, CALHM5, ARHGAP28, NFIA, REPS2, PDE5A, PMP22, MEIS2, MALAT1, GAS2, MT1F, ARID5B, DHRS3, ZNF521, HERC6, MAP2, STAT1, ZNF608, MEST, NFIX, SHOX2, ADAMTS1, ANGPT2, IFIT2, CCNB1, CD36, THSD7A, CYP1B1, MLLT3, SEMA3A, NUSAP1, NFIB, CYP7B1, CD24, IRS1, PDE1A, KNSTRN, TSHZ1, ZFHX4, MGST1, PDK4, SVIL, MPPED2, ARNT2, IRGM, RARB, ARL6IP1, MMP11, KCND2, ADGRG6, TOX, SCARA3, RAB30, PHIP, GBP2, SH3BGRL, ZFR, TMEM86A, MKI67, RSPO2, MBNL3, ADAMTS5, TRIM37, ZNF467, DDC, PBX1, RTP4, DIRAS2, PLEK, TCEAL1, ARHGAP20, VWA5A, PTEN, RBM39, PRKAR2B, S1PR3, CDKN3, CENPK, OSR1, ACSS2, SERPINB9, PCDH9, ARRDC3, SORD, EDNRB, PARP9, LCORL, CCL15, DIXDC1, IDH1, CASP12, RUNX1T1, C3AR1, ZFP28, EYA4, TLE6, IL18, CDH2, OGN, CD93, IFIT1B, NPR3, CNKSR3, LILRB1, PLPP3, FAT4, KLHL24, SLC16A4, AUTS2, HACD4, GULP1, LDB2, SERPINB1, TCEA3, TCF7L2, PDP1, MSH6, MAN1A1, PDLIM2, SCARA5, ZIC1, TRPS1, LIFR, CAVIN2, NQO1, PRICKLE2, CBX6, AGTR2, PEG3, KITLG, LPL, HMMR, PLEKHG1, SESN1, MED12L, NR1D2, SLC24A3, PRRX1, SERPINB6, SMARCA2, ARHGAP18

PLASARI_TGFB1_TARGETS_10HR_UP
Genes up-regulated in MEF cells (embryonic fibroblast) upon stimulation with TGFB1 for 10 h. Source: Table 3S: 10h TGFB1 treated vs untreated: Fold change > 0. Study organism: Mus musculus.
196 genes: IER3, ENTPD7, HBEGF, TMCC3, OTUD7A, PDGFC, IVNS1ABP, TFPI2, OLR1, HCK, MICAL2, MMP9, FSTL3, IL11, HEY1, F2RL1, SERPINE1, ADAM12, GADD45B, THBS4, NEBL, ALDH1A2, TNNT2, ELN, LPIN3, PRAG1, LRRFIP1, SERP1, DUSP14, MGLL, PDGFB, SEMA7A, VEGFA, PPP1R13L, TIMP3, TNFRSF12A, GCH1, FKBP5, RNF19B, ARG1, NUAK2, PI4K2B, CMKLR1, STK38L, NFATC1, PMAIP1, SOCS2, MEOX1, GJA3, RUNX1, IL18R1, PRKG2, HEYL, FOSL1, ENPP1, PLK3, FOXS1, TTC9, NIPAL1, LAS1L, KCTD11, FXYD6, LRP8, SNAI1, PRKAR2A, ABTB3, ANKH, TSPAN2, TGFBR1, NRARP, PRG4, DUSP6, ZNF469, PMEPA1, FOXC2, BMAL1, ITGA5, RNF149, FLT1, GFPT2, SFN, CSRNP1, LIF, NFIL3, ENDOD1, RAP1GAP2, KLHDC8A, KCNK1, SPATA13, CSPG4, KHDRBS3, UBE2G2, ALDH1A3, IP6K1, ANKRD1, CDYL2, CRISPLD2, FJX1, WNT9A, MAFF, CX3CL1, INHBA, MYO1D, CTH, HAS2, PTGS2, CD40, KLHL29, GATM, CARD10, GCNT2, LMO1, JUNB, SIAH2, CREB3L2, CNN1, TNC, FGF2, PDGFA, STMN4, FGF21, NGF, CDH6, RBFOX1, CRY1, GJB3, FLNB, ALS2CL, SLC41A2, MFSD2A, HSPA2, SPHK1, CCL17, CXCR6, CCN2, NPPB, PDE4DIP, PPP1R15A, IL6, PTK2B, HECTD2, CXCL14, BHLHE40, CHST11, NUAK1, EREG, SLC2A1, JAG1, UNC5B, RGS16, PAPSS2, FGF18, HK2, ASS1, GAREM2, ARC, WNT11, PLEKHG3, OLFM2, ELAVL2, HTR2B, GREM2, GPR84, GJB2, PKP1, GFOD1, TGFB1, KLF13, NES, GUCY1B1, HIP1R, TNFRSF11B, MCAM, IER2, CA6, ACTA1, SLC20A1, GPER1, PLAUR, PVR, ABCB1, TNFAIP3, ITGB3, COL8A2, LRRC8C, BAIAP2L1, PTHLH, FBXO32, EGR2, CCL20, DUSP5, HIVEP3, NTF4, MEGF10, RASL11B, GALNT3

PLASARI_TGFB1_TARGETS_1HR_DN
Genes down-regulated in MEF cells (embryonic fibroblast) upon stimulation with TGFB1 for 1 h. Source: Table 3S: 1h TGFB1 treated vs untreated: Fold change < 0. Study organism: Mus musculus.
6 genes: COL3A1, TXNIP, MEIS2, DDIT3, NFIB, PPP1R3C

PLASARI_TGFB1_TARGETS_1HR_UP
Genes up-regulated in MEF cells (embryonic fibroblast) upon stimulation with TGFB1 for 1 h. Source: Table 3S: 1h TGFB1 treated vs untreated: Fold change > 0. Study organism: Mus musculus.
33 genes: NUAK2, ID4, LIF, SMAD7, MAP3K14, ID1, EGR2, IER3, CSRNP1, JUNB, CDK5R1, GADD45B, EGR3, ZMIZ1, PTGS2, GADD45G, IER5, HES1, NR4A1, FGF18, KLF10, ID2, SNAI1, HBEGF, FBLN2, SLC20A1, IL6, SPATA13, WNT9A, SPSB1, BHLHE40, RASL11B, SERPINE1
